# MOCO

Organism: Homo sapiens
Source: DSigDB
Evidence: text mining of abstracts

Genes named with it (11):
- HSD17B6 (hydroxysteroid 17-beta dehydrogenase 6): PMID 23176456, 21372092, 20118259, 21075928, 21120472, 20153451
- MOCS1 (molybdenum cofactor synthesis 1): PMID 21255426, 23122324, 23696895, 21031595, 20573177, 21285035
- XDH (xanthine dehydrogenase): PMID 21151514, 24470099, 20164445, 24979205, 24979205, 22138423
- CYB5A (cytochrome b5 type A): PMID 22385217, 20502841, 21803866, 24423752, 24500710
- AOX1 (aldehyde oxidase 1): PMID 23581509, 20164445, 22004669, 21705476, 21660547, 21031595
- ATP8A2 (ATPase phospholipid transporting 8A2): PMID 23539623, 23481335, 21372092, 22370186, 23595682
- SUOX (sulfite oxidase): PMID 22854042, 24470099, 22385217, 20502841, 23732669, 22403017
- GPHN (gephyrin): PMID 23163752, 20843816, 22270318, 21031595, 20573177, 23393157
- NDUFA5 (NADH:ubiquinone oxidoreductase subunit A5): PMID 21803866, 24034888, 24423752, 24500710, 20861021
- MOCS2 (molybdenum cofactor synthesis 2): PMID 23122324, 21031595, 20573177, 23147983, 22453920, 22759696
- TAS2R62P (taste 2 receptor member 62, pseudogene): PMID 23539622, 24979205, 21705476, 23019336, 21120472
